# miR-423-3p

Organism: Mus musculus
Source: TargetScan Mouse
Method: predicted from conserved seed matches in 3' UTRs; 8mer sites are usually the strongest, then 7mer-m8 and 7mer-A1

Predicted targets whose best site is 7mer-1a (2):
Cfap65 Tnxb

Predicted targets whose best site is 7mer-m8 (3):
Fbxl6, Klhl29, Kctd2

Predicted targets whose best site is 8mer (11):
- Bcorl1 (BCL6 co-repressor-like 1)
- Fgfr2 (fibroblast growth factor receptor 2)
- Hoxa9 (homeobox A9)
- Mzf1 (myeloid zinc finger 1)
- Nkx6-2 (NK6 homeobox 2)
- Pabpc1 (poly(A) binding protein, cytoplasmic 1)
- Pknox2 (Pbx/knotted 1 homeobox 2)
- Rap2c (RAP2C, member of RAS oncogene family)
- Tmem53 (transmembrane protein 53)
- Ugt2b34 (UDP glucuronosyltransferase 2 family, polypeptide B34)
- Xirp1 (xin actin-binding repeat containing 1)
